Set: TG(16:0/24:1(15Z)/20:0)
Species: Homo sapiens
Database: Harmonizome dataset HMDB Metabolites of Enzymes
Link: http://www.hmdb.ca/metabolites/HMDB44223
Set type: metabolite
Association: protein-metabolite associations by manual literature curation
Measurement: association by literature curation

Genes (34):
- PNPLA4 (patatin like domain 4, phospholipase and triacylglycerol lipase)
- PLB1 (phospholipase B1)
- APOA5 (apolipoprotein A5)
- DGAT2 (diacylglycerol O-acyltransferase 2)
- CES1 (carboxylesterase 1)
- APOA4 (apolipoprotein A4)
- CPT2 (carnitine palmitoyltransferase 2)
- MTTP (microsomal triglyceride transfer protein)
- PNPLA3 (patatin like domain 3, 1-acylglycerol-3-phosphate O-acyltransferase)
- APOE (apolipoprotein E)
- CPT1B (carnitine palmitoyltransferase 1B)
- CD36 (CD36 molecule (CD36 blood group))
- LIPC (lipase C, hepatic type)
- LIPG (lipase G, endothelial type)
- CPT1A (carnitine palmitoyltransferase 1A)
- LPL (lipoprotein lipase)
- P4HB (prolyl 4-hydroxylase subunit beta)
- PNLIPRP1 (pancreatic lipase related protein 1)
- CEL (carboxyl ester lipase)
- SLC27A1 (solute carrier family 27 member 1)
- MOGAT1 (monoacylglycerol O-acyltransferase 1)
- DGAT1 (diacylglycerol O-acyltransferase 1)
- MOGAT3 (monoacylglycerol O-acyltransferase 3)
- MOGAT2 (monoacylglycerol O-acyltransferase 2)
- PNLIPRP2 (pancreatic lipase related protein 2 (gene/pseudogene))
- APOC3 (apolipoprotein C3)
- APOA1 (apolipoprotein A1)
- LIPE (lipase E, hormone sensitive type)
- LIPA (lipase A, lysosomal acid type)
- MGLL (monoglyceride lipase)
- PNLIP (pancreatic lipase)
- LIPF (lipase F, gastric type)
- APOB (apolipoprotein B)
- CETP (cholesteryl ester transfer protein)
